Organism: Drosophila melanogaster
Source: FlyEnrichr library GO Biological Process 2018
Set type: genes annotated to a Gene Ontology biological process

Genes (22):
- Sos (Son of sevenless)
- brm (brahma)
- N (Notch)
- ci (cubitus interruptus)
- CycE (Cyclin E)
- Sld5 (Sld5)
- CycG (Cyclin G)
- Rbf2 (Retinoblastoma-family protein 2)
- E2f2 (E2F transcription factor 2)
- CycD (Cyclin D)
- Rae1 (Rae1)
- smo (smoothened)
- Egfr (Epidermal growth factor receptor)
- Su(H) (Suppressor of Hairless)
- Psf2 (Partner of Sld Five 2)
- REG (Proteasome regulator gamma)
- dap (dacapo)
- Psf1 (Partner of Sld Five 1)
- Mad (Mothers against dpp)
- Rbf (Retinoblastoma-family protein)
- Cdc45 (Cell division cycle 45)
- mor (moira)

Gene list: regulation of G1/S transition of mitotic cell cycle (GO:2000045)
